Relations of Homo sapiens FAM184A in MSigDB transcription factor motif sets, through Pathway Commons

FAM184A has its expression controlled by BACH1; JUN; MAFG; NFE2.